Organism: Homo sapiens
Source: Harmonizome dataset CCLE Cell Line Gene CNV Profiles
Set type: cell line
Association: gene-cell line associations by copy number variation of gene across cell lines
Measurement: copy number variation by microarray

High copy number (990):
OXSM, TOP2B, NGLY1, LINC00692, LRRC3B, RARB, MIR4442, TM4SF20, ACOT13, C22orf42, ETV1, SCAP, LINC00696, DUSP7, CPNE4, ELP6, OR6V1, OR6W1P, IQCF6, GRM2, TEX264, IQCF5, IQCF3, IQCF4P, IQCF1,
IQCF2, DCAF1, RBM15B, MANF, MIR4787, C3orf18, HEMK1, CISH, MAPKAPK3, TMEM115, CYB561D2, NPRL2, ZMYND10, RBM5-AS1, NAA80, IFRD2, HYAL3, HYAL1, TUSC2, HYAL2, RBM6, AGK, MST1R, MON1A, ACY1,
PARP3, RRP9, PCBP4, GPR62, ABHD14B, ABHD14A, RPL29, ABHD14A-ACY1, MIR490, NDUFB2-AS1, ADCK2, NDUFB2, KDM7A-DT, WDR91, SLC13A4, STMP1, FAM180A, TMEM140, CYREN, MRPS33, LUZP6, MTPN, STRA8, CHRM2, ZC3HAV1L,
KIAA1549, NUP205, LOC349160, DENND2A, ZC3HAV1, MIR4468, MKRN1, AGBL3, RAB19, CNOT4, SLC37A3, KDM7A, CLEC2L, KLRG2, FMC1, HIPK2, LUC7L2, FMC1-LUC7L2, LOC100129148, AKR1B1, BPGM, SLC35B4, PRKCD, WNT5A, LRGUK,
SELENOK, ACTR8, CHDH, MIR1226, FLJ40288, ITIH1, SNORD69, SNORD19, NEK4, GLT8D1, SNORD19B, GNL3, SPCS1, TBXAS1, IL13RA2, CACNA1D, PRSS37, OR9A4, SSBP1, CLEC5A, TAS2R4, TAS2R5, TAS2R3, TAS2R38, AHCYL2,
WEE2-AS1, WEE2, DENND11, CSPG5, AKR1B15, AKR1B10, TSPAN33, SMO, TPI1P2, TNPO3, LOC407835, OR2A5, PLXNA4, MOXD2P, BAP1, POC1A, EXOC4, TAS2R40, LOC93432, TMEM139, GSTK1, CASP2, GLYCTK, MIR135A1, PRSS1,
TLR9, ALAS1, TWF2, OR2F1, OR9A2, OR2F2, MIRLET7G, MTRNR2L6, OR6B1, WDR82, SOFU1, KEL, TRPV5, TRPV6, EPHB6, PDE12, SPATA12, TASOR, CCDC66, SETD2, OR2A12, OR2A25, OR2A2, OR2A14, USP19,
QARS, IMPDH2, WDR6, MIR425, NDUFAF3, DALRD3, MIR191, P4HTM, QRICH1, ASB14, DNAH1, TNNC1, PHF7, NISCH, SEMA3G, GNAI2, SEMA3B, LSMEM2, CALD1, PTPN23, KIF9, NICN1, AMT, TCTA, CCT8L2,
XKR3, TPTEP1, RAD54L2, APEH, MST1, DAG1, CACNA2D2, CDHR4, AMIGO3, GMPPB, RNF123, MIR5193, INKA1, IP6K1, RASSF1, CCDC71, KLHDC8B, LAMB2P1, LAMB2, CIMIP7, UBA7, CAMKV, TRAIP, LOC100130880, CREB3L2,
PTN, DGKI, IL17RB, TKT, TMEM213, ATP6V0A4, SVOPL, HESX1, TRIM24, IL17RD, RFT1, IFT56, MUSTN1, STIMATE, STIMATE-MUSTN1, ITIH3, ITIH4, UBN2, CACNA2D3-AS1, LRTM1, TMEM42, MIR564, ZDHHC3, TGM4, LARS2-AS1,
ZNF501, KIAA1143, KIF15, ZNF502, LIMD1-AS1, LIMD1, DHX30, XCR1, LARS2, CCR1, CXCR6, TAS2R60, ZYX, TAS2R41, FAM131B, EPHA1, CLCN1, LRCH2, APPL1, PODXL, RBM5, STRIP2, DCP1A, RTP3, CCR5,
CCR3, CCR2, CCRL2, LTF, PBRM1, ARHGEF3-AS1, PPM1M, CDCP1, CLEC3B, EXOSC7, TMEM158, DENND6A, ARF4, TOPAZ1, PTH1R, MYL3, NRADDP, CCDC12, C3orf62, MIR4271, ARIH2OS, ARIH2, MIR138-1, ABHD5, ESRG,
KLHL18, BSN-DT, BSN, IHO1, FBXW12, MIR711, COL7A1, UCN2, AKR1D1, ERC2-IT1, SACM1L, SLC26A6, TMEM89, UQCRC1, MIR4793, CELSR3, MIR592, ZNF800, SLC6A20, CCR9, SLC38A3, SEMA3F, GNAT1, FYCO1, TREX1,
CCDC51, TMA7, ATRIP, PLXNB1, FSCN3, ARF5, GCC1, PAX4, CAMP, MIR4443, MIR129-1, LEP, MIR593, CDC25A, ANKRD62P1-PARP4P3, LINC01000, GARIN1A, KCP, LOC100130705, ATP6V1F, IRF5, CPA1, CEP41, MESTIT1, MEST,
MIR335, OPN1SW, CCDC136, CALU, METTL2B, FLNC, SSMEM1, CPA2, CPA5, CPA4, GARIN1B, SLC25A20, KLF14, TSGA13, IMPDH1, PRRT4, COPG2, LINC-PINT, MIR29B1, MIR29A, HILPDA, STAB1, RBM28, NT5DC2, UQCC5,
MGC27345, CRIPTO, LRRC2, ALS2CL, TMIE, PRSS50, LOC100132146, ZNF197, ZNF35, ZNF660, SMKR1, PARP12, USP4, RHOA, CACNA2D1, DOCK3, PRSS58, NBEAL2, DNAH12, SNRK, NCKIPSD, MKLN1, KIF9-AS1, ZNF589, LHFPL3-AS2,
KCTD6, ACOX2, TMEM178B, MAP4, SMARCC1, SND1-IT1, LZTFL1, LRRC4, PDHB, NME6, SPINK8, PFKFB4, KLHDC10, TMEM209, SNRK-AS1, MIR183, RNA5SP244, MIR96, MIR182, UBE2H, NRF1, ANO10, TCAIM, ZNF445, ABHD6,
DNASE1L3, RPP14, ARHGEF3, SLMAP, FLNB, ZKSCAN7, FAM107A, FAM3D, IP6K2, PXK, GPX1, PRKAR2A, CACNA2D3, POMGNT2, GASK1A, SHISA5, SEC22C, SS18L2, VIPR1, MGAM, CFAP20DC, MIR3938, HIGD1A, ZNF662, CYP8B1,
ACKR2, NKTR, KRABD1, ZBTB47, CCDC13-AS1, KLHL40, CCDC13, HHATL, ZC3HC1, CHCHD3, SND1, PRSS2, PRSS42P, LYZL4, FAM27C, APRG1, PRSS3P2, CCK, NTM, FOXRED2, GRM8, TXN2, GOLGA4, SLC5A4, RFPL2,
EIF3D, IFRD1, LSMEM1, OSBPL10-AS1, CACNG2, SSTR3, C1QTNF6, IL2RB, RAC2, TMPRSS6, BRAF, MIR26A1, VILL, DCLK3, EPM2AIP1, ERC2, YWHAH-AS1, YWHAH, TRANK1, MOBP, TRAK1, EIF1B, MIR128-2, FBXO7, TIMP3,
RFPL3S, RFPL3, RTCB, LOC339666, BPIFC, STT3B, MLH1, LRRFIP2, IFT27, PVALB, CSF2RB, NCF4, AP1B1P1, SLC5A1, SLC22A13, SLC22A14, MYD88, OXSR1, ACAA1, DLEC1, PLCD1, GADL1, LINC00207, STAC, SHISAL1,
RPL14, ENTPD3, ZNF620, ZNF619, ZNF621, ENTPD3-AS1, RTL6, SNORA62, RPSA, SNORA6, SLC25A38, XIRP1, GORASP1, TTC21A, CX3CR1, CCR8, MIR3909, TOM1, NOL12, WDR48, NEK10, HMGXB4, LINC00693, MIR4273, CYTH4,
CSRNP1, EPHA1-AS1, LINC00960, FRG2C, ZNF860, DRG1, EIF4ENIF1, FBXL2, SGSM3, LL22NC01-81G9.3, ELFN2, PDCD6IP, TST, MPST, CIMIP4, UBP1, KCTD17, APOL3, PNPLA3, PNPLA5, SAMM50, CLASP2, OSBPL10, RASD2, HMOX1,
APOL5, MB, SLC4A7, EFCAB6-AS1, EOMES, NUP50-DT, MPPED1, MCAT, BIK, PISD, RABL2B, CNOT10, TMPPE, CCR4, SUSD5, CRTAP, GLB1, TRIM71, TCAF1, PIK3IP1, PATZ1, LINC00229, APOL2, PARVG, EFCAB6,
LGALS1, SACK1F, LOC100130899, SH3BP1, LGALS2, CDC42EP1, PDXP, ITGA9, MIR658, MIR4764, MIR659, TTLL1, GALR3, ANKRD54, PRR14L, EIF3L, MIR33A, EIF1B-AS1, TGFBR2, DEPDC5, TTLL12, MIR1324, GPD1L, ACVR2B-AS1, ACVR2B,
APOL1, TSPO, SCN10A, AZI2, NAGA, PHETA2, CMC1, SFI1, SULT4A1, ULK4, H1-0, GCAT, APOL4, TRIOBP, APOL6, KIAA0930, MIR1249, NUP50, MCHR1, CTAGE6, XYLB, CHADL, EXOG, PACSIN2, MYRIP,
LARGE-AS1, SCN5A, PARVB, FEZF2, MFNG, CARD10, ADSL, GGA1, GRAP2, MIR4534, SOX10, FAM86DP, PTPRG-AS1, POLR2F, LOC154761, ARPP21, TNRC6B, CMTM6, CMTM8, CMTM7, SMDT1, NDUFA6, DYNC1LI1, MYH9, LINC00898,
MIR1281, MAFF, SLC35E4, MIR3200, CTAGE15, PES1, TCN2, SEC14L6, DUSP18, GAL3ST1, SYN3, ACR, MIR4766, ST13, ATP5MGL, ARFGAP3, ISX, PHF21B, RNF185, MIR3928, SCN11A, ENTHD1, RPL23AP82, ZCWPW2, INPP5J,
PLA2G3, WBP2NL, CEP15, H6PD, MCM5, DNAJB7, CTSLP2, L3MBTL2, UPK3A, SCUBE1, SEPTIN3, RBX1, C22orf23, CCDC134, MICALL1, SIRAL2, MAGI1-AS1, PPP6R2, SMTN, CABP7, UQCR10, TOB2, PHF5A, RNU12, ARSA,
CYB5R3, TUG1, MIOX, ADM2, LMF2, NFAM1, NCAPH2, SBF1, NIPSNAP1, SDC4P, SEC14L4, SEC14L3, CDPF1, SELENOM, PDGFB, CBX7, TCAF2, RNF215, SEC14L2, MTFP1, A4GALT, SHANK3, LINC00698, MIR4762, RIBC2,
SMC1B, MIR3199-1, MIR3199-2, PITPNB, TTC28-AS1, ATF4, RPS19BP1, EP300, TNFRSF13C, SMIM45, SHISA8, SLC16A8, CACNA1I, FBLN1, PICK1, CENPM, LOC284933, CHKB-CPT1B, CPT1B, RANGAP1, DENND6B, POLDIP3, MIR3201, CTNNB1, SCO2,
MORC2-AS1, XPNPEP3, C22orf46P, CBX6, DNAL4, PLXNB2, MAPK12, HDAC10, MAPK11, NPTXR, TOMM22, SUN2, JOSD1, RFPL1, RFPL1S, APOBEC3C, GTPBP1, TMEM184B, APOBEC3D, THOC5, WNT7B, CBY1, FAM227A, POLR3H, ZMAT5,
ACO2, MORC2, CSDC2, PMM1, GTSE1-DT, CELSR1, PKDREJ, TTC38, TEF, MIEF1, GTSE1, TRMU, SNORD83A, SNORD43, SNORD139, RPL3, SNORD83B, LOC100506472, TAB1, APOBEC3H, TYMP, MGAT3, LOC730668, MRTFA, CCDC157,
KIAA1656, SYNGR1, PRR34-AS1, PRR34, SLC25A17, OGFRP1, ATXN10, GBE1, ASCC2, MIR3619, CHKB-DT, TCF20, XBP1, RBFOX2, MN1, CHKB, LIMK2, SYCE3, KLHDC7B, MAPK8IP2, APOBEC3A, SPSB1, SNU13, APOBEC3B, SHLD2P1,
RBMS3, BAIAP2L2, SREBF2, NF2, LRIG1, CSNK1E, ZNF717, APOBEC3G, COL26A1, APOBEC3F, DMC1, KDELR3, EBLN2, KCNJ4, GRAMD4, LINC00870, DESI1, XRCC6, LHFPL3, LINC00899, ZNRF3-AS1, MIR4763, MIRLET7B, MAGI1, ROBO1,
MIRLET7A3, PRICKLE2-AS3, MIR4535, KBTBD8, MIR4272, CNTN3, DDX17, ZC3H7B, RHBDD3, EMID1, ZNRF3, CERK, MEI1, TUBGCP6, OSBP2, PPARA, PSMD6-AS2, CASTOR1, TBC1D10A, ADAMTS9, CYP2D6, CYP2D7, NDUFA6-DT, GAS2L1, SLC25A26,
C22orf31, CCDC117, HSCB, PRICKLE2-AS2, TAFA5, CHEK2, PRICKLE2-AS1, LINC00994, MIRLET7BHG, SNORD125, MIR3653, AP1B1, KREMEN1, RASL10A, EWSR1, SHQ1, SELENOO, PSMD6, MIR3667HG, OSM, LIF, TBC1D22A, SUCLG2, HORMAD2, GXYLT2,
PPP4R2, SOCS5, MIR1284, SF3A1, SNTN, PROK2, GPR27, C3orf49, THOC7, RYBP, EIF4E3, LINC01310, SYNPR, PRICKLE2, TAFA4, PANX2, TRABD, ADAMTS9-AS2, PDZRN3, ROBO2, RRP7BP, SYNPR-AS1, ARHGAP8, PRSS46P, MIR5688,
CIMAP1B, FOXP1, MIR3136, TMF1, TAFA1, MOV10L1, MIAT, MIR548J, UBA3, EOGT, ZBED4, FRMD4B, APOBEC3A_B, CTDSPL, MLC1, MTMR3, HTR1F, CRYBA4, TFIP11, LMOD3, ARL6IP5, HPS4, SRRD, LOC90834, BRD1,
TPST2, ALG12, PIM3, CRELD2, ASPHD2, CRYBB1, IL17REL, AGMO, ZNF654, C3orf38, ARHGEF35, SPATA31C1, CADM2-AS2, AGBL1-AS1, PLA2G6

Low copy number (135):
LRRC20, CNOT1, DLG4, LOC728554, OR2T10, OR2T11, FCGR1CP, ABTB3, PKD1P1, CETN1, TYMS, TYMSOS, CLUL1, OR11H12, LOC642426, YES1, NDC80, ADCYAP1, LINC00470, SMCHD1, CBX3P2, LRRC30, RAB12, NDUFV2, PPP4R1,
RALBP1, TWSG1, TXNDC2, MOB2, USP14, THOC1, SLC6A11, FBXW11, OR51A7, EFCAB9, UBTD2, RASGEF1A, PTPN5, DLGAP1-AS1, LINC00526, DLGAP1-AS3, METTL4, LINC00668, LOC100192426, TGIF1, ZBTB14, AKAIN1, MYL12A, MYOM1, LPIN2,
LOC727896, IFT22, ANKRD12, ARHGAP28, MIR4317, MTCL1, TMEM200C, MIR3976, RAB31, COLEC12, EPB41L3, MYL12B, LINC00667, DLGAP1-AS5, H2BC18, H2BW1, SERPINA7, NOMO3, CCDC6, EMILIN2, LOC100272216, GTF2H2C_2, GTF2H2C, ROCK1P1, GUSBP3,
CAPN13, POTEG, ZNF490, BTNL8, BTNL3, ENOSF1, SGMS1, SHROOM2, LAMA1, TMEM68, AGBL4, GRIA3, RET, PIR, PIR-FIGF, SCN9A, STK10, LOC388692, GRID1, MIR3976HG, FRMPD2B, ADCY8, FAM157A, PTEN, FAM238C,
PTPRM, MYT1, TGIF2LY, FGFR1, TTTY13, LINC01387, SH3GL2, POTEM, TMEM132D, FGF19, CCND1, LTO1, DLGAP1, MYEOV, PCDH11Y, TPPP, HLA-DQB1, MIR4526, MIR5190, LDLRAD4-AS1, TOP6BL, RCE1, SLC29A2, LRFN4, B3GNT1,
BRMS1, RIN1, CD248, FGF4, DOC2GP, NUDT8, NDUFV1, ACY3, GSTP1, TBX10

Gene list: COLO849
